# SPI1 (Spi-1 proto-oncogene) (part 5 of 12)

Organism: Homo sapiens
Source: UniBind robust binding sites
Method: ChIP-seq peaks with a well-placed motif match, within 1000 bases of a transcription start site; from most of the collection's experiments

Genes with a site, most supported first, continued:
CFAP206, ENSG00000226455, MTATP6P25, RTN4IP1, QRSL1, MIR548H5, TAAR1, ENSG00000236703, ENSG00000220412, NHSL1, PHACTR2, ENSG00000257065, ZBTB2, WTAP, LINC01558, ENSG00000227508, FAM157D, AC147651.3, BRAT1, AC073316.2, AC092428.1, FBXL18, LOC105375170, PALS2, AC004549.1,
ZNRF2, ENSG00000281039, RP9P, AC010132.4, MRPS24, AC099681.3, SBDS, RFC2, ZP3, TP53TG1, ENSG00000273623, ENSG00000276185, ENSG00000228335, STAG3, GPC2, ENSG00000272752, KMT2E, ENSG00000239569, LAMB1, ENSG00000287011, AC003084.1, RPL31P37, BPGM, ENSG00000289600, TRPC6P8,
ZC3HAV1, TRBV2, TRBV9, CNTNAP2, RHEB, PRKAG2-AS2, XRCC2, ENSG00000218672, ENSG00000270966, FAM167A, MTUS1, LPL, TNFRSF10D, SLC25A37, LINC00589, LINC02099, ASH2L, SNAI2, ENSG00000288761, ENSG00000254687, ADHFE1, ENSG00000285791, AC009879.4, STAU2, SNX16,
LINC02235, ENSG00000260493, CA1, ENSG00000275103, SLC26A7, CIBAR1-DT, INTS8, ZNF706, MTBP, PTCSC1, NDRG1, ZFP41, EEF1D, RPL8, MIR6850, AL158832.2, DOCK8-AS1, KANK1, ENSG00000236567, PDCD1LG2, RANBP6, KDM4C, PTPRD, CCDC171, ACER2,
IFNK, C9orf72, TZMP1, DNAI1, FAM219A, TESK1, AL512604.3, EBLN3P, LOC101927234, ENSG00000285907, PTPDC1, TDRD7, AL512590.3, TSTD2, NCBP1, HEMGN, ENSG00000277465, ENSG00000228143, RAB14, LOC102723324, STOM, PDCL, LOC613206, ZDHHC12, ENSG00000223478,
KYAT1, AL353803.5, ENSG00000289933, SNORA17A, ENSG00000281808, TBL1X, ACE2, SMS, ENSG00000288856, RNU4-52P, MIR502, MAGED1, HUWE1, SPIN2B, AL022157.1, ARHGEF9, IL2RG, ENSG00000285171, HDAC8, ENSG00000285547, TRMT2B, RNF113A, NDUFA1, ENSG00000282933, C1GALT1C1,
SAGE1, MTM1, ENSG00000260081, G6PD, CMC4, BRCC3, MTCP1, AC011751.1, ISG15, ICMT, PLEKHG5, PIK3CD-AS2, FBXO6, CFAP107, TMEM51, TMEM51-AS1, NBPF1, LOC107985101, LOC105376805, AL031005.2, ECE1-AS1, TEX46, ZNF436, ZNF436-AS1, LOC107984928,
ELOA, AL590609.3, NIPAL3, RSRP1, ARID1A, XKR8, AL512288.1, SNORD99, C1orf216, EXO5, ENSG00000238287, ENSG00000204060, CDC20, CDC20-DT, TOE1, P3R3URF, P3R3URF-PIK3R3, MIR761, ZFYVE9, LINC01748, PGM1, JAK1, LINC01359, SERBP1, NEGR1-IT1,
ENSG00000223479, LRRC53, CRYZ, TYW3, ENSG00000230863, ZZZ3, LINC02801, GBP3, ENSG00000226773, AC099670.3, TMEM167B, TMEM167B-DT, AL450468.2, LAMTOR5-AS1, MOV10, ENSG00000226419, NRAS, ENSG00000235595, ENSG00000289565, RNVU1-21, MIR5087, ECM1, CTSK, LELP1, HAX1,
PYGO2, ENSG00000271380, SEMA4A, BGLAP, ARHGEF11, LOC105371458, DUSP23, ITLN2, UHMK1, PBX1-AS1, FIRRM, ENSG00000231424, RABGAP1L-AS1, ENSG00000290066, GS1-204I12.4, ENSG00000226196, RO60, UCHL5, ENSG00000237379, RNU6-418P, AC244034.2, C4BPA, AL360091.3, RPL31P13, KCTD3,
SRP9, LOC124904535, RHOU, RAB4A, RAB4A-AS1, AL160408.5, ENSG00000286263, AL359921.2, EXO1, ENSG00000288723, AL645465.1, ADSS2, RNA5SP82, ENSG00000290683, LARP4B, TASOR2, USP6NL, PTER, ENSG00000254635, ENSG00000237797, AL137026.1, ENSG00000277288, CEP164P1, FAM170B, CSTF2T,
CISD1, TYSND1, SGPL1, ENSG00000289738, SFTPA1, ENSG00000234192, PTEN, RPL17P34, TBC1D12, SORBS1, CC2D2B, ZDHHC16, EXOSC1, PYROXD2, ENTPD7, AL133353.1, DNMBP-AS1, NT5C2, NEURL1-AS1, PRDX3, RPS8P4, DHX32, ENSG00000229081, ADAM8, TSPAN32,
C11orf21, TRPC2, OR51G1, IPO7, LYVE1, CTR9, LOC101928053, MIR6073, LGR4-AS1, LGR4, AC110058.1, C11orf91, NAT10, ENSG00000255300, PEX16, GLYATL1-AS1, VPS37C, MYRF-AS1, FTH1, ENSG00000279491, SLC22A11, MIR194-2HG, ENSG00000289883, MASCRNA, FOSL1,
RBM4B, SSH3, AP000808.1, FADD, SPCS2, XRRA1, TSKU, NDUFC2, NDUFC2-KCTD14, ALG8, SYTL2, CCDC81, ENSG00000279056, MRE11, ANKRD49, ENSG00000280167, ENSG00000289383, ZBTB16, ENSG00000289230, AP000757.2, ARCN1, COX7CP3, ENSG00000254621, AP004609.1, TRPC6P5,
ENSG00000289391, UBASH3B, OR8G2P, ENSG00000289631, PATE1, FOXM1, RHNO1, VAMP1, ENSG00000279865, LOC374443, CLEC2B, RPL19P17, HEBP1, AC092747.4, FAR2-AS1, RNU6-400P, ENSG00000269514, AC008121.2, SCN8A, KRT86, ENSG00000285102, PRR13, ENSG00000257379, FLJ12825, HNRNPA1,
GTSF1, AC068789.1, MMP19, PYM1, CDK2, PMEL, GLS2, RASSF3, HELB, AC090109.1, ENSG00000236333, LIN7A, PPFIA2-AS2, ENSG00000257897, MRPL42, GAS2L3, AC010205.1, ENSG00000258230, SLC41A2, RASAL1, AC131238.1, RAB35, RAB35-AS1, RPLP0, P2RX4,
RNF34, DENR, OGFOD2, ENSG00000256028, CDK2AP1, SAP18, LOC124900339, SLC46A3, ENSG00000237879, FRY, N4BP2L2, ESD, AL137060.3, RNASEH2B, MIR4703, DHRS12, ENSG00000231856, AL159156.1, SSR1P2, ENSG00000234267, ENSG00000280734, TTC5, AL356019.1, SALL2, TRAV36DV7,
TRAJ41, TRAJ30, RNF212B, HECTD1, KLHDC1, TOMM20L, ENSG00000258658, SYNE2, MED6, AC005225.2, TTLL5, SPTLC2, RPL17P3, ENSG00000284959, TTC7B-AS2, GPR68, SNHG10, AL118558.3, ENSG00000289482, SRP14, SRP14-DT, BAHD1, CCDC32, DNAJC17, ZFYVE19,
CHP1, ITPKA, ENSG00000260282, TUBGCP4, ZSCAN29, HNRNPMP1, EIF3J, EIF3J-DT, SPG11, AC051619.7, DUT, DUT-AS1, MAPK6-DT, CCPG1, PIERCE2, AC090517.2, ENSG00000270986, RNU6-212P, AC100830.2, AC103691.1, AC027088.2, AC009434.1, NPTN, EDC3, FAM219B,
SNX33, FBXO22, AC023302.1, ENSG00000279834, ZNF592, AEN, ENSG00000259350, LINC01585, RN7SL363P, ENSG00000257060, MCTP2, LUNAR1, LOC124903567, MRPL28, NME3, SLX4, GRIN2A, ATF7IP2, NUBP1, ENSG00000289073, AC007220.2, CPPED1, MRTFB, RPS15A, SMG1,
TMC5, ACSM5, REXO5, ENSG00000275908, UBFD1, EARS2, AC008870.1, ATXN2L, STX4, BCKDK, ABCC12, ENSG00000261092, ENSG00000252569, ENSG00000279344, LPCAT2, ENSG00000260549, ENSG00000291105, ADGRG3, KATNB1, ENSG00000262691, GFOD2, TANGO6, DDX19A, DDX19A-DT, TMEM170A,
ENSG00000261717, ENSG00000280190, ENSG00000286221, CMIP, ENSG00000260410, KLHDC4, DPEP1, TCF25, XAF1, CHRNB1, CNTROB, TRAPPC1, PER1, BORCS6, LOC124903916, MYOCD-AS1, ELAC2, ENSG00000230647, AC093484.4, MAPK7, ENSG00000264373, CCT6B, ZNF830, PEX12, AC006449.2,
CSF3, MPP3, HEXIM2-AS2, ENSG00000267278, AC018521.7, PRR15L, NGFR, ACSF2, EPN3, RN7SKP94, MIR4729, RNFT1, RNFT1-DT, BRIP1, ENSG00000289293, TLK2, AC005332.6, ABCA10, MRPS7, GGA3, TRIM47, TK1, AFMID, LINC01993, SECTM1,
RNU1-109P, PIEZO2, AFG3L2, MIB1, ENSG00000263846, ENSG00000276486, ENSG00000278986, RPRD1A, ENSG00000267558, ZBTB7C, LOC105372107, RPL21P126, ENSG00000239659, LMAN1, HMSD, SERPINB8, LOC105372165, ZNF236, TMEM259, RNU6-2, STK11, GAMT, PCSK4, ABHD17A, ZNF555,
ZNF556, PIP5K1C, ENSG00000267484, SNAPC2, CDKN2D, SWSAP1, AC024575.1, ZNF823, ZNF791, ZNF490, YJU2B, SLC1A6, UCA1, CLEC4OP, IL12RB1, AC005759.1, ZNF730, AC008738.6, FFAR3, LINC00665, SPINT2, SIRT2, PSMC4, ZNF546, TGFB1,
FOSB, CALM3, LOC124904731, KPTN, ENSG00000268061, LMTK3, ZNF808, ZNF888, ENSG00000269646, ZNF816, ZNF816-ZNF321P, ZNF525, ZNF761, TPM3P9, LENG8, EPS8L1, SBK2, ZNF579, ZNF470, AURKC, ZNF776, MSGN1, DNMT3A, CENPA, AC104695.3,
TRMT61B, CLIP4, AC106870.1, TTC27, NDUFAF7, CEBPZ, COX7A2L, VRK2, AC068193.1, FANCL, RPL21P33, LOC100422418, ENSG00000226756, ENSG00000288986, GMCL1, ANKRD53, AC012366.1, ENSG00000231722, KDM3A, LYG2, EIF5B, CHST10, ENSG00000224967, MAP3K2-DT, MAP3K19,
PHB1P4, COBLL1, UBR3, GPR155, ENSG00000226853, WDR75, ENSG00000288866, RNU6-169P, ENSG00000230482, CDK15, PTH2R, CPS1, LANCL1, IGFBP2, GPBAR1, CATIP-AS1, ENSG00000288819, LOC105373888, ENSG00000231802, MRPL44, AC062015.1, AC017104.1, AC079612.2, SDCBP2, TGM6,
SF3A3P1, PCNA, AL161938.1, RIN2, KIZ, ENSG00000225344, MIR4755, AAR2, TP53TG5, PCIF1, SNAP23P1, NFATC2, LINC01524, ENSG00000287886, AL132822.1, ENSG00000236527, AL117379.1, ENSG00000290226, LINC01684, AP001442.1, ENSG00000253460, CECR2, LINC02891, LOC107985532, PRAMENP,
ENSG00000253242, IGLV1-47, GUSBP11, ENSG00000290440, ENSG00000277941, LINC02554, LOC105372990, OSBP2, MORC2-AS1, MYH9-DT, KCTD17, MIR658, CSNK1E, APOBEC3C, ENSG00000284554, TOB2, ENSG00000289841, CCDC134, SREBF2, LOC105377203, KIAA0930, CR559946.1, CHKB, CHKB-DT, THUMPD3-AS1,
ATP2B2-IT1, ATG7, LINC00620, RBSN, ENSG00000289750, MIR3714, ENSG00000228791, CLASP2, LOC105377035, GASK1A, RBM6, RPL29, WNT5A, WNT5A-AS1, ENSG00000272146, RPP14, HTD2, PDHB, FHIT, RNU6-712P, ST3GAL6, CD47, BTLA, ENSG00000242308, USF3,
HGD, ENSG00000242531, LINC02035, UMPS, ENSG00000288713, AC117480.1, LOC124900558, COL6A6, UBA5, ACAD11, NPHP3, NPHP3-AS1, NPHP3-ACAD11, CDV3, ENSG00000240695, RASA2-IT1, ENSG00000241202, ENSG00000242536, ENSG00000260572, TNIK, ENSG00000279673, ZNF639, SNHG33, AC112907.1, LYAR,
ZBTB49, ENSG00000287786, KIAA0232, TBC1D14, LCORL, SEL1L3, ENSG00000248340, USP46, USP46-DT, ENSG00000287534, SULT1B1, ENSG00000251489, PF4, ENSG00000250214, ENSG00000249565, MIR575, COQ2, GPRIN3, STPG2, CYP2U1-AS1, PRDM5, BBS12, ENSG00000224786, HSPA4L, AC131956.2,
NOCT, CLGN, SMARCA5, GATB, AC097375.5, GUCY1B1, PPID, MARCHF1, ENSG00000251162, FAM218A, SAP30, ENSG00000289197, SNX25, CYP4V2, LINC02236, AC012640.3, DNAJC21, TMEM267, AC114956.3, PAIP1, ENSG00000249085, LINC01331, ENSG00000196390, ATG10, POLR3G,
MBLAC2, ST8SIA4, ENSG00000289912, PJA2, EPB41L4A, LMNB1-DT, LINC01843, TXNDC15, VTRNA1-2, PCDHB1-AS1, AC244517.9, RELL2, AC005592.1, ENSG00000289430, SH3TC2, MIR584, SH3TC2-DT, RNA5SP198, GALNT10, RARS1, KCNMB1, UBTD2, BNIP1, ENSG00000253172, FGFR4,
N4BP3, ENSG00000232999, FARS2-AS2, LOC124900221, GFOD1, ENSG00000232947, CDKAL1, AL031767.1, ENSG00000260455, H4C6, VN1R12P, VN1R13P, H4C13, AL121944.1, ENSG00000226314, ZSCAN26, ENSG00000276302, AL662873.1, ATAT1, MICB, VARS1, C2, ENSG00000244255, COL11A2P1, ENSG00000271362,
SNRPC, TEAD3, MDGA1, FOXP4-AS1, ENSG00000289216, CRIP3, AARS2, FBXO9, LMBRD1, KHDC1-AS1, ENSG00000243501, ENSG00000237174, TPBG, ENSG00000286875, SLC35A1, NDUFAF4, USP45, SCML4, FOXO3, ENSG00000286691, TRAF3IP2-AS1, TUBE1, FAM229B, HINT3, RPS12,
LINC01010, REPS1, LTV1, PPIL4, RPL31P29, SERAC1, GTF2H5, SRP72P2, TTYH3, CARD11-AS1, RNF216P1, RNF216-IT1, AIMP2, PMS2, LINC02587, POLR1F, ENSG00000223866, TRA2A, NFE2L3, HOXA10, AC005154.3, AC008080.2, VPS41, RALA, PPIA,
ZNF138, ENSG00000205596, TYW1B, AC211433.2, CCDC146-AS1, ENSG00000228928, AKAP9, CDK6, TRIM4, MIR4658, AP1S1, FBXL13, ARMC10, SYPL1, AC004917.1, FAM3C, NDUFA5, IMPDH1, FLNC, KLHDC10, RPS15AP23, LRGUK, TMEM140, AKR1D1, WEE2-AS1,
TRBV6-7, TRBV12-5, TRBV17, ENSG00000236343, ZNF282, LOC105375589, CNOT7, VPS37A, RNA5SP257, AC021613.1, PPP3CC, NUGGC, GSR, ENSG00000233170, PLAT, ENSG00000253924, LYPLA1, AC084082.1, CPA6, SLCO5A1, MSC, ENSG00000253784, AC027018.1, LOC105375903, LOC101927040,
IMPA1, AC011773.1, ENSG00000253394, RPL19P14, RSPO2, RPSAP48, ENPP2, FAM91A1, LINC00861, TMEM71, ENSG00000287222, PARP10, GPAA1, ZNF250, DMRT2, PLGRKT, ENSG00000291185, ENSG00000215237, BNC2, UBAP2, ENSG00000288949, VCP, ENSG00000288586, GNE, BX255923.1,
LINC01410, ENSG00000285130, TRPM6, GNAQ, IDNK, ENSG00000228095, NAA35, SLC35D2, AL354726.1, TBC1D2, CT70, TXN, SVEP1, TNFSF15, LHX2-AS1, ENSG00000229582, PTGES2, NUP188, DOLK, ASB6, VAV2, TUBB4B, NELFB, ZMYND19, LOC105373133,
TRAPPC2, CDKL5, ENSG00000271519, CXorf38, CASK, ARAF, ENSG00000289890, HDAC6, RNU6-935P, SMC1A, RIBC1, DIAPH2, SLC25A5, SLC25A5-AS1, NKAP, THOC2, ENSG00000274024, RN7SL697P, TMSB4Y, ENSG00000290853, NOC2L, AL645608.1, ATAD3B, MIB2, AL691432.2,
ENSG00000228037, ENSG00000289610, SRM, CASP9, AL121992.2, FBLIM1, CROCCP3, SH2D5, AL663074.1, RCAN3, RUNX3, ENSG00000284657, AL031432.3, AL606491.1, ENSG00000290006, ENSG00000214973, ENSG00000229388, AL354919.2, HDAC1, PSMB2, MANEAL, PABPC4, P3H1, C1orf50, ENSG00000283580,
KLF17, SNORD38B, EIF2B3, LINC01144, TMEM275, DMRTA2, AL049637.2, TTC4, PARS2, AC096536.2, USP24, AL445205.1, DNAI4, MIGA1, RNA5SP21, PTGFR, RPL10AP4, ENSG00000233008, SAMD13, DNAI3, LRRC8D, ENSG00000272931, LINC02609, LINC02788, AC092802.3,
GSTM4, SLC16A1, BCAS2, LINC01649, ENSG00000223804, ENSG00000290569, PIAS3, ENSG00000225871, ENSG00000206828, ARNT, AL592424.1, AL391069.1, S100A9, MIR190B, SCAMP3, ENSG00000229961, PYHIN1, SLAMF8, SLAMF9, AL121985.1, ENSG00000228917, ATF6, ATF6-DT, ENSG00000227243, DUTP6,
GPR161, QRSL1P1, PIGC, RPL26P11, ENSG00000260990, C1orf220, TMEM9, MYOG, LINC00628, RAB7B, UTP25, RN7SKP98, TP53BP2, ENSG00000288999, SDE2, ENSG00000289341, ENSG00000288674, ABCB10, LINC01354, ERO1B, LOC105373220, RPL36P6, BX323046.1, ZNF669, IDI1,
AC025822.2, USP6NL-AS1, AL158211.3, MSRB2, ENSG00000289092, ADO, REEP3, PBLD, DNA2, AC010997.2, AL731575.1, ZMIZ1, PPIF, ENSG00000271880, AL136982.7, ENSG00000272734, ATAD1, CFL1P1, LOC124902477, FGFBP3-AS1, AL365273.1, TM9SF3, ZFYVE27, FBXL15, ABLIM1,
AL160290.1, ENSG00000288757, LHPP, FAM53B, AL451069.2, RASSF7, LMNTD2, SLC25A22, CHID1, ENSG00000229671, RRP8, ENSG00000255400, NUCB2, ENSG00000254966, METTL15, CD44-DT, PAMR1, LARGE2, PHF21A, DDB2, SERPING1, CPSF7, ENSG00000254454, SLC3A2, RNU6-1306P,
SPDYC, ENSG00000289259, CCS, CCDC87, FGF4, KLHL35, THAP12, GVQW3, ENSG00000254755, TSKU-AS1, RSF1, AAMDC, ENSG00000279684, HEPHL1, CCDC82, JRKL, CASP5, ENSG00000255221, ENSG00000290797, C11orf65, CBL, ARHGEF12, AP001318.1, LOC124902860, SCNN1A,
MLF2, U47924.3, RPL15P17, YBX3, PDE3A, OVOS2P, RESF1, AC006197.2, YAF2, PPHLN1, SENP1, FMNL3, AC025154.1, ATP5MC2, ENSG00000277994, ERBB3, LRP1-AS, LINC03236, TBC1D30, LEMD3, LOC124902953, AC090116.1, TPH2, GLIPR1L1, AC121761.2,
OSBPL8, ENSG00000257526, TMTC2, AC073655.2, VEZT, FGD6, SNRPF, SNRPF-DT, NEDD1, LOC101928937, ENSG00000202249, WASHC3, IGF1, ENSG00000289557, AC126177.3, AC007637.1, DRC10, OASL, AC069503.3, VPS37B, ULK1, ENSG00000230535, ENSG00000186184, STARD13, AL627232.1,
VWA8, VWA8-AS1, ENSG00000281883, LINC00562, ENSG00000224510, ENSG00000287018, KCTD12, AL445647.1, STK24, RN7SKP9, RNA5SP38, LOC105370349, LINC00452, CHAMP1, OR11H5P, OSGEP, APEX1, PIP4P1, RNASE3, RNASE2, TRAV31, TRAJ43, TRAJ42, LOC100421646, ENSG00000258457,
ENSG00000259132, ENSG00000258038, COCH, AP4S1, STRN3, CFL2, PSMA6, QRSL1P3, RPL13AP2, STYX, SAMD4A, RTN1, MNAT1, HIF1A, ENSG00000258777, TTC9, ENTPD5, AL136040.2, AL139193.1, LINC02321, ENSG00000259084, ENSG00000275033, TRMT61A, ENSG00000260285, ATP5MJ,
LINC02280, SIVA1, MTA1, MTA1-DT, NDN, RNA5SP390, NUTF2P6, EIF2AK4, MYEF2, LEO1, RNU5B-1, RAB11A, RNU6-1, ENSG00000259496, TLE3, THSD4-AS1, CELF6, ENSG00000261423, LOC124900366, ENSG00000260103, AC012435.3, PTPN9, ENSG00000278991, AC090181.2, ENSG00000259562,
CTSH, AC021483.1, FAH, ENSG00000286488, SAXO2, AC115102.1, AKAP13, HAPLN3, ABHD2, AC013565.3, NOP35P1, NR2F2, ENSG00000259275, IGF1R, SYNM, STUB1, ANTKMT, TSR3, GNPTG, UQCC4, MAPK8IP3, RAB26, SNORD60, ENSG00000281010, KCTD5,
ENSG00000279901, AJ003147.1, IFT38, NUDT16L1, CLEC16A, ENSG00000262703, ENSG00000241641, NTAN1, ENSG00000263237, UQCRC2, AC092119.2, AC106739.1, TPRKBP2, AC145285.3, RABEP2, AC009133.2, ENSG00000280607, ENSG00000280137, PHKB, ITFG1, SNX20, MIR3181, CYLD-AS1, NUP93, AC012181.1,
AC010542.2, CKLF-CMTM1, PDP2, CENPT, NUTF2, SNTB2, NOB1, ATXN1L, PKD1L3, AC079414.3, MAFTRR, ENSG00000269667, AC135012.1, AC092120.1, OVCA2, AC090617.10, ENSG00000280280, RAP1GAP2, SPNS2, ENSG00000229782, AC027763.2, EIF5A, PLSCR3, CHD3, SNORD118,
MIR4521, PIK3R6, TRIM16, SREBF1, MYO15A, AC010761.5, ENSG00000263749, LOC105371734, MYO1D, AC024614.2, LIG3, ENSG00000266981, CCL3L3, AATF, GSDMB, ENSG00000287644, KRT28, KRT15, PTGES3L-AARSD1, RUNDC1, PTGES3L, SLC25A39, LOC124904009, TBX21, MIR196A1,
ENSG00000249406, LOC101927253, PCTP, AKAP1, DDX42, UBALD2, JMJD6, METTL23, GAA, RNF213, MIR4740, NPLOC4, USP14, TGIF1, DLGAP1-AS6, PPP4R1, ABHD3, RMC1, OSBPL1A, ENSG00000266227, TAF4B, AC090220.1, KIAA1328, ATP5F1A, SEC11C,
AC010641.2, AZU1, MIDN, RN7SL121P, AC092068.2, ALKBH7, PNPLA6, TRAPPC5, ENSG00000291231, ANGPTL6, KANK2, ELOF1, ZNF439, ZNF799, ENSG00000268744, JUNB, RAD23A, CASP14, ENSG00000269516, AC008894.1, PLVAP, TMEM221, JAK3, JUND, MIR3188,
ENSG00000280282, SUGP1, MAU2, ZNF724, ZNF254, RN7SL150P, FXYD3, PRX, SERTAD3-AS1, AXL, PAFAH1B3, PRR19, IRGQ, PLAUR, ZNF112, APOC2, GPR4, ENSG00000267395, DACT3, C5AR1, EHD2, NOP53, LIG1, AC026803.1, RUVBL2,
SNORD33, SNORD32A, FUZ, KLK8, SIGLEC12, ZNF614, ZNF432, AC011468.5, ZNF331, ZIM2, ZNF548, ENSG00000269533, TMEM18, AC093904.1, YWHAQ, RNU6-961P, RN7SL140P, ATAD2B, AC009228.1, FOSL2-AS1, HEATR5B, GPATCH11, ENSG00000226473, ENSG00000270569, RN7SL361P,
RPL26P13, USP34-DT, ENSG00000237979, RN7SL635P, MCEE, MPHOSPH10, PAIP2B, RAB11FIP5, ALMS1, ENSG00000285068, TAF13P2, PCGF1, POLE4, MRPL19, ZNF892, ENSG00000289370, ACTR1B, MAP4K4, IL1R1, INSIG2, MIR4783, GPR17, SMPD4, MZT2B, AC073869.5,
AC097532.2, AC097532.3, MCM6, ACVR2A, LINC01806, SSB, CYBRD1, AC016737.1, LNPK, ENSG00000227227, ORMDL1, DNAH7, STK17B, SATB2, MAP2, BARD1, ENSG00000287498, AAMP, PNKD, DNPEP, DNPEP-AS1, ACSL3, ENSG00000289556, PSMF1, AL110114.1,
ENSG00000234282, PDYN-AS1, PDYN, ENSG00000226644, ENSG00000286022, AL121899.4, SLC23A2, ENSG00000271298, MACROD2, COMMD7, ENSG00000285382, NCOA6, EDEM2, LOC124904972, ENSG00000199691, RN7SL116P, ENSG00000233711, SRSF6, ENSG00000288000, JPH2, ZNF335, NCOA5, ELMO2, ENSG00000231703, ENSG00000291067,
MTG2, ENSG00000289537, NKAIN4, ARFGAP1, SRMS, STMN3, AP000402.1, APP, TIAM1-AS1, DONSON, TRPM2, POFUT2, ENSG00000223768, HDHD5, AC007666.2, TANGO2, DGCR8, ENSG00000253794, IGLV3-25, XBP1, EWSR1, AL008723.1, APOL2, PDXP-DT, PDXP,
GCAT, CBX7, ENSG00000235647, TCF20, ENSG00000182057, NFAM1, ARFGAP3, LOC107985535, ENSG00000235159, ENSG00000289044, SCO2, CIMAP1B, ENSG00000235338, SH3BP5, LIMD1, ENSG00000235695, CDHR4, ENSG00000235058, LRTM1, TASOR, ENSG00000283511, ABHD6, PTPRG, ADGRG7, CD200R1,
AC026341.3, ACAD9, RPL32P3, ENSG00000248459, PLSCR4, PFN2, ENSG00000289086, ENSG00000244668, PTX3, LXN, MIR16-2, MIR15B, PPM1L, KCNMB2, NDUFB5, MRPL47, ENSG00000288698, DNAJC19, CLCN2, FGF12, XXYLT1-AS1, TFRC, MELTF-AS1, DLG1, AC128709.1,
DGKQ, SLC2A9, CC2D2A, ZEB2P1, ZCCHC4, UGDH, UGDH-AS1, ENSG00000272969, YTHDC1, ART3, HNRNPDL, PLAC8, ENSG00000251285, PPM1K, PPM1K-DT, PYURF, PIGY, PIGY-DT, ENSG00000245322, ARHGEF38, ENSG00000250522, DKK2, CYP2U1, LEF1, LEF1-AS1,
LINC02945, NEUROG2, SLC7A11, ANAPC10, ABCE1, ENSG00000285713, ETFDH, C4orf46, LOC124900824, CFAP97, SORBS2, TENT4A, RNU6-1079P, MIR579, WDR70, RICTOR, ENSG00000289196, ENSG00000289152, CDK7, ARHGEF28, ENSG00000249664, RN7SKP62, AC091917.1, ZRSR2P1, DMXL1,
ENSG00000249494, MARCHF3, FBN2, LYRM7, PCBD2, ENSG00000279799, CDC25C, PCDHGB1, RBM27, RBM27-POU4F3, ABLIM3, SYNPO, SLC36A1, CYFIP2, MIR3142, MIR103A1, MIR103B1, ENSG00000289170, STC2, MSX2, CPLX2, MXD3, DDX41, FAM193B, ENSG00000272459,
HMGB3P22, SCGB3A1, BTNL8, WRNIP1, FARS2, LYRM4, ENSG00000219993, AL138885.2, AL138885.3, SMIM13, ENSG00000290062, ENSG00000145979, ENSG00000289257, AL109914.1, H2BC11, RNU6-471P, ZSCAN16, OR2H4P, ENSG00000285799, MRPS18B, PPP1R10, MICB-DT, SNORD84, NFKBIL1, ATP6V1G2,
ATP6V1G2-DDX39B, TNF, UQCRHP1, LY6G5C, GPSM3, TAP1, MIR219A1, B3GALT4, RGL2, ENSG00000289100, CMTR1, BTBD9, SAYSD1, FRS3, TRERF1, AL136304.1, SRF, ABCC10, ENSG00000225730, SACK1B, ZNF451, SMAP1, LOC124901509, ENSG00000285401, TTK,
CNR1, CD24, METTL24, SOCS5P5, MCM9, ENSG00000220139, RNF217-AS1, AHI1, AHI1-DT, LINC01625, ENSG00000287820, PEX3, ADAT2, RNA5SP221, IYD, ARID1B, SNX9-AS1, LINC02901, ENSG00000280991, ENSG00000280057, CCR6, LOC285804, PRKAR1B-AS1, GPER1, ZNF12,
ENSG00000233108, ENSG00000286376, ENSG00000289109, AC004080.17, CPVL, CHN2, AC004593.2, ANLN, TRGJP2, AC004837.4, TMED4, AC004938.2, ENSG00000289251, GNL2P1, ZNF273, ZNF92, SBDSP1, PMS2P3, ENSG00000219039, HSPB1, GSAP, RSBN1L, STEAP4, HEPACAM2, ZKSCAN1,
PMS2P1, ENSG00000290682, PILRB, MOGAT3, AC005086.2, ENSG00000186676, SMO, ZC3HC1, PODXL, ENSG00000227073, RNU6-223P, FMC1, FMC1-LUC7L2, KLRG2, SSBP1, TRBV12-1, TRBV7-6, TRBV7-7, CASP2, ENSG00000231840, CDK5, MIR671, ANGPT2, TNFRSF10C, R3HCC1,
ENSG00000287185, LNCMB2, PLPBP, AP006545.3, PLPP5, ENSG00000253133, LOC105375826, ENSG00000226098, RPS20, SNORD54, ENSG00000253603, LOC105375861, ENSG00000253555, NACAP10, SLCO5A1-AS1, LINC01607, RPS4XP10, LAPTM4B, ENSG00000253299, CTHRC1, TRMT10BP1, RNA5SP276, LOC124902005, SNTB1, ENSG00000272502,
AC068228.3, POU5F1B, MIR3686, ENSG00000232722, ENSG00000289477, TOP1MT, GSDMD, ZNF623, ZNF517, GLIS3, ENSG00000228322, MPDZ, TTC39B, IFNA2, GRHPR, PCSK5, TLE1, TLE1-DT, ENSG00000237529, RNU4-29P, ENSG00000275017, TMEFF1, ENSG00000238143, SLC44A1, RPS21P5,
RC3H2, SCAI, SLC2A8, ODF2, FAM163B, NACC2, TMEM203, NDOR1, MT-ND4, MT-TR, MT-ND4L, TLR8, OFD1, NHS, PPEF1-AS1, DYNLT3, RPGR, ENSG00000238123, ENSG00000228232, AL592164.2, UXT, UXT-AS1, TBC1D25, WDR13, CCNB3,
IQSEC2, CXorf65, ATRX, BRWD3, LOC124905202, TCEAL1, TMSB15B, ENSG00000231728, ENSG00000288597, SLC25A43, ENSG00000290164, UPF3B, LOC105373334, LINC00629, ENSG00000224732, SRPK3, AC245140.1, ENSG00000272438, PUSL1, C1orf174, LINC01134, ACOT7, KIF1B, DNAJC16, AL355994.3,
SPATA21, RAP1GAP, ZNF683, RCC1, TRNAU1AP, PUM1, AK2, TLR12P, LSM10, NDUFS5, PPIE, KCNQ4, FOXJ3, AC099795.1, RPS8, AL592166.1, SNORD55, SNORD46, SNORD38A, LRRC41, UQCRH, ENSG00000225779, FOXD2, AL109659.2, C1orf185,
ZYG11A, ECHDC2, ENSG00000260971, ENSG00000289394, ACADM, USP33, AL157944.1, AL844170.1, RPF1, LOC100421468, LOC100421465, BTBD8, MTF2, PRMT6, GSTM1, LOC105378895, KCNC4, AL355816.2, LRIG2, LRIG2-DT, TSPAN2, ENSG00000177173, WARS2-AS1, WARS2, RNVU1-3,
RNVU1-27, ENSG00000289457, LOC112268239, UBE2Q1-AS1, PMF1, PMF1-BGLAP, FCER1A, DEDD, ENSG00000203307, CREG1, METTL18, TNFSF4, SLC9C2, FAM20B, AL353708.1, ENSG00000230124, KIAA1614-AS1, IER5, ENSG00000289589, ENSG00000228918, NPL, APOBEC4, ENSG00000288562, ASPM, ENSG00000233410,
IPO9, IPO9-AS1, RABIF, PPFIA4, ENSG00000234775, CHIT1, LEMD1, YOD1, RNU5A-8P, ATF3, RRP15, SLC30A10, RPS15AP12, DISP1, LIN9, JMJD4, SNAP47, RNA5SP18, EGLN1, RNU5A-5P, SIPA1L2, AL122008.1, AL160408.2, LOC124904559, GNG4,
FH, AL591848.3, AL591848.4, AHCTF1, AC104335.1, OR6F1, LINC02639, AC022535.3, LINC02649, VIM, MRC1, MIR1915, ENSG00000236894, PDSS1, SELENOOLP, ENSG00000279212, RNU7-77P, PCAT5, ZNF25, ZNF25-DT, ENSG00000226808, LOC124902534, AC067751.1, LRRC20, PLAU,
DUSP13B, CERNA2, SHLD2, GLUD1, PANK1, MARCHF5, IDE, MMS19, UBTD1, ENSG00000278752, COX15, CUTC, ENSG00000285932, CWF19L1, POLL, DPCD, ENSG00000224302, CNNM2, LOC107984265, ADRA2A, ATRNL1, MCMBP, C10orf88, ZRANB1, CLRN3,
MIR6743, ENSG00000230980, NAP1L4, OR51A7, OR52L2P, GVINP1, EIF3F, SBF2-AS1, ADM, ZBED5, ZBED5-AS1, PTPN5, KIF18A, RCN1, DEPDC7, CAPRIN1, ABTB2, CD44, TRAF6, API5, TP53I11, AC103681.2, ENSG00000244313, OR4C11, OR8H3,
TCN1, ENSG00000255331, CCDC86, CD6, SDHAF2, ENSG00000256591, UQCC3, LBHD1, TMEM223, MIR6514, ZFTA, RNU6-45P, AP003774.1, ATG2A, CDC42EP2, EFEMP2, SF3B2, RBM4, SPTBN2, TOP6BL, LTO1, ENSG00000255539, KRTAP5-9, RPS12P20, P4HA3,
P4HA3-AS1, NPM1P50, AP003119.1, CCDC90B, ENSG00000255234, FZD4-DT, MAML2, CNTN5, ENSG00000255469, DCUN1D5, RDX, CFAP68, FDXACB1, ENSG00000258529, TEX12, SIDT2, RPL5P30, ABCG4, SC5D, AP001977.1, JHY, BSX, OR8G5, ENSG00000149557, HYLS1,
AP000842.1, AP003025.2, ENSG00000256902, ENSG00000288729, FERRY3, RAD51AP1, IFFO1, CHD4, U47924.1, FAM90A1, ALG1L10P, ENSG00000284687, CLEC4D, AICDA, AC006581.1, ENSG00000255958, RNU7-60P, RPL21P100, H2AJ, BRI3P2, ENSG00000291252, AC023158.1, LRRK2, SLC38A1, SLC38A4-AS1,
AC004801.5, DNAJC22, MCRS1, RACGAP1, DAZAP2, ENSG00000257989, TARBP2, AC023509.3, ENSG00000273046, CBX5, ENSG00000289854, NEMP1, DCTN2, TSFM, LINC03235, MIRLET7I, LINC01465, AC048341.2, PPM1H, RNU6-1009P, ENSG00000225422, IFNG-AS1, SAXO6, ENSG00000257818, ENSG00000258168,
TRHDE, ENSG00000257113, CSRP2, ENSG00000257956, AC091214.1, ATP2B1, ATP2B1-AS1, ENSG00000258271, MIR492, AC138360.1, MTERF2, LINC01498, FICD, LINC01486, FAM222A-AS1, TCHP, GPN3, FAM216A, MIR1302-1, TBX3, AC004263.2, SPPL3, ENSG00000279650, AC079031.2, UBL3,
LINC00426, USPL1, RFXAP, ALG5, ENSG00000277831, HTR2A, PHF11, MIR5693, AL356295.1, AC000403.1, MYCBP2-AS1, RBM26, RBM26-AS1, TGDS, FARP1, CLYBL-AS2, NALCN-AS1, LINC00460, ABHD13, LIG4, CDC16, OR4M1, RNASE10, SUPT16H, TRAJ19,
TRAJ18, CDH24, LOC105370705, FOXG1, ENSG00000257126, ENSG00000289098, RN7SL1, ENSG00000289424, ENSG00000258802, CDKN3, GMFB, RPPH1-2P, MAX, MIR625, MIR5694, AL133445.3, LOC646548, MAP3K9, ERG28, DIO2, DIO2-AS1, CALM1, ENSG00000287663, ASB2, DDX24,
IFI27L1, GLRX5, AK7, ENSG00000258620, ZNF839, XRCC3, ZFYVE21, AKT1, IGHV4-34, IGHV4-80, NIPA2, LOC105370764, AC021231.1, LINC01852, ENSG00000259580, AC020658.5, INO80, TMEM87A, GANC, STARD9, AC025580.3, AC026770.1, AC090970.2, GNB5, PIGB,
PIGBOS1, PRTG, MNS1, ENSG00000289948, AC084781.1, GCNT3, ENSG00000259466, SLC24A1, INTS14, ENSG00000273025, ARIH1, CD276, STRA6, CCDC33-AS1, PSTPIP1, CPEB1-AS1, HOMER2, AC021422.1, MIR1469, LYSMD4, AC015712.4, ENSG00000272639, STUB1-DT, JPT2, TEDC2,
ENSG00000260874, ENSG00000260565, PRSS27, PKMYT1, ZSCAN10, AC108134.2, OR1F2P, ZNF500, PDXDC1, ENSG00000260430, HS3ST2, LOC107984851, GSG1L, AC109460.1, HIRIP3, INO80E, PPP4C, AC009088.3, ITGAX, ENSG00000259950, IRX5, ENSG00000289307, CX3CL1, ENSG00000260828, CSNK2A2,
AC009107.1, GOT2, PSKH1, LOC124900379, FCSK, ZFHX3-AS1, AC087565.1, RFWD3, TMPOP2, PKD1L2, LOC101928446, AC009108.3, PIEZO1, PITPNA-AS1, TSR1, ENSG00000289388, SGSM2, PAFAH1B1, P2RX1, ENSG00000262678, ZFP3, ZFP3-DT, NUP88, RPAIN, DHX33,
ENSG00000282980, SAT2, DNAH2, ENSG00000225442, ENSG00000280198, PRPSAP2, MFAP4, AC090774.2, AC068025.1, GIT1, ENSG00000263369, ENSG00000290975, MYO1D-DT, PIGW, MYO19, GGNBP2, NPEPPSP1, STAC2, CDC6, KRTAP9-6, AC099811.1, AOC4P, NBR2, RNU6-470P, RUNDC3A,
SP6, SP2, ENSG00000264920, PRAC1, PRAC2, ENSG00000273750, ENSG00000277542, MPO, YPEL2, ENSG00000272164, ENSG00000256826, POLG2, AC005544.1, ENSG00000228639, MIF4GD, MIF4GD-DT, AC087289.5, ENSG00000267518, SNHG16, AC015802.4, AC015802.1, LOC122455342, TMEM235, CBX2, CCDC40,
AC087741.1, ENDOV, RNF213-AS1, RPTOR, ENSG00000289764, TEPSIN, NDUFAF8, ENSG00000279692, TSPAN10, MCRIP1, P4HB, ANAPC11, LINC01970, NDUFV2-AS1, ENSG00000266891, LOC101927410, AP001120.1, ENSG00000267239, ENSG00000279275, ANKRD29, DTNA, AC100781.1, EPG5, RNU6-708P, LINC01630,
AC105094.2, ZCCHC2, ATP9B, RNF126, POLR2E, NDUFS7, SLC39A3, ENSG00000267001, AC011498.1, HDGFL2, TICAM1, MIR6791, EVI5L, CTXN1, ENSG00000269139, AC011511.3, AC018761.2, GCDH, AC011446.3, AC022098.4, IL27RA, AC022098.2, ENSG00000266913, LOC124904643, ENSG00000269243,
PGPEP1, HAPLN4, ZNF101, ENSG00000270402, ZNF486, ZNF708, ZNF493, URI1, NUDT19, ENSG00000267475, ENSG00000283479, PROSER3, WDR62, THAP8, KCNK6, AC005789.1, ENSG00000267375, AC022144.1, AC118344.1, ENSG00000268797, CEACAM4, GRIK5, DEDD2, LOC124900431, ENSG00000236807,
PPP1R37, DHX34, ENSG00000288827, ZSWIM9, PPFIA3, TEAD2, KASH5, LOC101928295, RRAS, ENSG00000268518, KLK10, ENSG00000269181, ENSG00000268957, ZNF616, TNNT1, ZNF784, CCDC106, AC006116.11, ZNF256, ENSG00000232098, DNAJC27, DNAJC27-AS1, ENSG00000214465, GTF3C2, GTF3C2-AS2,
SUPT7L, SLC4A1AP, MRPL33, SPDYA, AC097724.1, ALK, LOC105369165, LOC100129434, USP34, ADD2, VAX2, CYP26B1, SFXN5, SMYD5, PRADC1, DCTN1-AS1, IGKV4-1, TXNDC9, LINC01849, ZC3H6, IL1RN, RN7SL111P, RPL14P6, RAB6D, RAB3GAP1,
ENSG00000289974, EPC2, ERMN, CYTIP, PKP4, PRKRA, ENSG00000288900, ENSG00000213104, SATB2-AS1, ENSG00000284084, ENSG00000290905, SNORD11B, NDUFS1, EEF1B2, AC122136.1, SLC11A1, RNF25, STK36, EPHA4, AGFG1, MIR5703, GCSIR, CHRNG, LOC101928881, ENSG00000289129,
RAMP1, ENSG00000235151, AC093642.1, SDCBP2-AS1, RPL21P2, SHLD1, AL023913.1, KAT14, PET117, ENSG00000234104, AL121759.2, ENSG00000230492, GZF1, APMAP, ENTPD6, DEFB124, ENSG00000286311, SNTA1, SCAND1, VSTM2L, SNORA71C, SERINC3, TOMM34, AL162458.1, SLC9A8
